Organism: Caenorhabditis elegans
Source: Gene Ontology annotations
Aspect: cellular component
Evidence codes: IEA electronic annotation

Genes annotated directly (1):
- snr-4 (putative small nuclear ribonucleoprotein Sm D2): part of, IEA

GO term: U11/U12 snRNP
A ribonucleoprotein complex that is formed by the association of the U11 and U12 small nuclear ribonucleoproteins.
Identifier: GO:0034693
Synonyms: snRNP U11/U12
Parent terms: is a spliceosomal snRNP complex
